Transcription factor: ZNF675 (zinc finger protein 675)
Species: Homo sapiens
Database: ChEA3 tissue library, circulatory
Content: genes co-expressed with the factor in samples of this tissue

Co-expressed genes (300):
ARHGAP15, REL, CCDC66, RP11-153M7.3, SGK3, TUT4, GPR82, C2orf92, MTO1, ZNF519, SLFN12L, SPN, GCSAML, AC009060.1, CTD-2554C21.2, CRLF3, OR7D2, RASEF, USP15, INO80D, ZNF141, AC073333.1, GALR1, DELEC1, HLA-L,
PRRG4, MYO1F, PPP5D1P, ZNF347, ADGRE2, ACSBG1, SLC71A3P, KLRD1, ZNF283, C4orf36, ZNF793, GOLGA2P5, ODF2L, TRIM52, SPATA6L, NPIPB4, ZNF554, OLA1P3, NCKAP1L, LCOR, MRPS17P1, WHAMMP3, GLB1L3, SIDT1, TMC2,
C12orf76, ACBD7, ZNF681, ACSM2B, ZNF708, EYS, RP11-33B1.1, FAM47E, CLLU1, ALG11, HELB, NPAP1, RP11-455G16.1, ZNF37BP, SFMBT2, CDKL5, PAG1, NIBAN3, SERPINA10, IKZF3, CCDC200, TMEM161B, PCDHA4, DLEU1, TYW5,
ZNF546, HTN1, SCIMP, ZNF506, CYB5R4, C5AR2, DOCK8, CPN2, CCDC7, PDE6A, PTGR2, ZNF774, KCNB1, KIAA2012, CTD-2206N4.4, LHFPL5, BBIP1, IYD, PATL2, SNX29P2, CATSPER2, TRAPPC3L, GPATCH2L, ACSM2A, AKR1B15,
PPP2R2B, FAM221A, CCDC30, TMEM236, CLEC4E, GABPB2, SLC27A5, ZNF431, RP11-386I23.1, RBM39, MTRFR, PTBP2, ZNF440, SYNE2, RP11-646I6.3, CFAP74, ADH4, ZNF383, YAF2, TEX35, SRGAP3, CCDC125, ADGRG2, GNRHR2, DDHD1,
AC109486.1, MGAT4C, N4BP2L2, ZNF791, ZFP14, AP002962.1, ANKRD44, SMIM8, DENND1B, RORA, RP11-226E21.4, SPINK9, EFCAB5, ZEB2, C2CD3, FGFR1OP2, SLC14A2, MED28, RALGAPA1, CFLAR, BRAF, POLR1HASP, B4GALNT2, AL023806.1, BLOC1S6,
RNF125, C6orf163, AP3B2, ZNF562, PGM5P2, BCLAF3, SREK1, KYNU, NWD1, RPAP2, CYP46A1, AGO3, SACK1F, RP11-44F14.1, FAM153B, ZNF611, INTS6, ZNF107, EPPIN, CD38, NXNL2, SPRYD4, LINC02898, MAP3K2, OPRM1,
RERG, ZBTB25, GPR155, TC2N, PGBD2, SPIB, RRN3P1, SAG, ZNF33A, RP11-453N18.1, JMJD1C, SCAF11, SMCHD1, ANKRD12, HUNK, RP11-551L14.4, SFT2D2, GADL1, PAPOLG, ANKUB1, LILRB4, AP000769.1, ZDHHC15, PATE4, RP11-1023L17.1,
SETD2, POU5F2, IL10RA, SCLT1, ZNF670-ZNF695, ANKRD36BP2, SHPRH, C8orf34, ZNF100, FGF13, STK3, SYTL1, ALG13, PRDM14, ACAP1, HLA-DQA1, ZNF529, ZNF37A, C4BPB, CTD-2311M21.2, ZNF445, ATP10B, AP4S1, NOPCHAP1, C2orf81,
KDM7A, ZNF483, ADCY2, PHC3, TSPAN10, ITK, CCNT2, TVP23C, TPH2, ANKLE1, CENPC, CCL22, MUC20, TERF1, NPAT, COA1, CYSLTR1, UNC80, TET2, XRCC2, ZNF382, IGFL4, KMT2C, L2HGDH, CTD-2026D20.3,
UNC13C, ZNF233, SLA, ABHD12B, RCSD1, TIGD1, TLL2, ABO, RP11-484L7.2, ZNF814, ZNF736, CCDC122, PLXNC1, C3orf62, RP11-308D16.2, POC1B, CYB5R5, ZFYVE16, PARP15, ATAD2B, ZNF480, ZNF90P1, KCNJ13, MAF, KIF6,
PRDM7, VPS36, SPDYE1, GPR18, OXNAD1, AL136097.1, RPS6KA5, ZNF800, LY9, SETDB2, RDH16, RNPC3, N4BP2L1, MAGI2, BMS1P1, ZNF644, AC092881.1, DYNAP, ZNF292, KIN, FTO, IL16, FAM151B, GREB1, ATXN7
